Organism: Homo sapiens
Source: ChEA3 tissue library, muscle
Content: genes co-expressed with the factor in samples of this tissue

Co-expressed genes (300):
ARID2 ZDBF2 ARHGAP5 ZNF292 BMPR1A SYDE2 NCOA2 ACVR2B PHIP SSBP2 POU2F1 TET1 RP11-33B1.1 MED12L NIPBL RBFOX2 MLLT10 KIAA1958 PBX1 ZFYVE16 BRAF PIAS1 HELZ ZNF704 BPTF
GARNL3 PROX1 TET2 ZNF254 ZKSCAN8 TNKS LRP6 ALMS1 ACSS3 ANKRD17 SIN3A REST HIPK3 LCORL LRBA ZNF160 NF1 OTOGL MED13L CSRNP3 ATF7IP SETD5 ATAD2B SMAD4 MTR
USP9X ZNF606 ESRRG LNPEP CEP97 ZMYM2 NHLRC2 PHF3 ZBTB37 MALT1 DENND4C VPS54 USP34 QKI MBTD1 DICER1 MPHOSPH9 RLF BAZ2B PTBP2 DMXL1 ARHGAP42 ZNF608 TRIM33 ZBTB10
ERBIN PDS5B WDR33 FGD6 FREM2 CEP192 RAPGEF6 ZNF134 FIGN EPB41L5 UBR5 RNF38 ELF2 FAM135A ZNF644 FAM117B SP1 NSD1 MYO9A RSF1 RFX3 BARD1 PUM2 RUNX1T1 DIP2B
HEATR5B C2CD5 RSBN1 ZNRF3 SETD2 GARRE1 MAGI3 TANC2 RBM12B CHD7 ZNF436 BRWD1 SCAI GREB1 LCOR LIFR CBX5 BTBD7 DIXDC1 LMBR1 ZNF521 GPATCH2L KANSL1L STRBP DUSP16
ABI2 SLK GAB1 NAA25 ERBB4 ICE2 NSD3 MGA CACNA1D QSER1 FBXO30 CCNT1 CHD6 CXXC4 PTPRD MBD5 NR2C2 HACE1 PPP1R9A MAP3K4 AGO3 NUDT4 ZNF141 RALYL GTF2I
THSD7A MED13 DOP1A SCAF8 UBXN2B MARCHF6 ZBTB34 LIX1 PIKFYVE CHD9 WDFY3 ZNF516 FAM184A SLC25A36 LEMD3 PHF21A RTTN BIRC6 DLG2 JMY CTTNBP2 ZNF514 CENPC SCAF11 ZMYM4
ARHGEF12 ATXN2 SPG11 ATE1 RDX XPO4 DENND6A NSUN7 MAPK4 MAP3K2 DPP3P2 ZNF124 TTBK2 CCDC141 VWDE GAN MKLN1 FZD3 BLTP1 SENP7 HIPK1 MDM4 PDK1 DCAF16 ZNF8
TJP1 ELAPOR2 MTX3 CPLANE1 FAT4 SUDS3 ANKRD36B DENND5B RALGAPA1 KDM5A AFDN DDX6 HECTD4 PLEKHA5 ZNF148 ARFGEF1 UBXN7 PRKCH RICTOR MTSS1 USP37 TOGARAM1 KDM3B ZNF451 SMAD2
RSBN1L ARIH1 ADAMTS19 KDM3A SNAPC3 FILIP1 NBEA LRIG2 PHC3 EMSY ZC3H14 TOP2B KMT2E ZNF614 SEMA6D CDK8 TSHZ2 SNX27 PCCA N4BP2 DAB1 ZNF548 RP11-358D17.1 RAPGEF2 ABLIM1
STRN SENP6 FBXO21 KAT6A SGPP2 RIMKLB ACP6 BMP2 MTRNR2L6 EPB41L3 CBL PIAS2 POGZ ZFP30 RNF19A MPPED2 CELF1 EYA3 WNK3 ZNF264 WSCD2 HMBOX1 KCNIP4 RP11-549A6.1 MLH3
PCM1 CPSF6 MON2 ERCC6L2 MAML3 PTAR1 XRN1 TFDP2 CTD-2339M3.1 KCNH7 YAP1 GAPVD1 COL24A1 CNOT6L ZNF652 DZIP3 NPAT KLHL24 CEP57 CEP85L FANCM PAPOLG DYRK1A ZNF12 TNIK

Transcription factor: SMAD9 (SMAD family member 9)
